Organism: Escherichia coli K-12 MG1655
Source: iModulonDB, dataset modulome
Method: independent component analysis of an RNA expression compendium
Expression variance explained: 0.11%

Member genes:
- ykgR (b4671): putative membrane protein YkgR

iModulon: ykgR iModulon
Function: Unknown
Category: Unknown
